# 19118092-Table4

Organism: Homo sapiens
Source: Harmonizome dataset GeneSigDB Published Gene Signatures
Set type: PubMedID
Association: gene-PubMedID associations by PubMedID of publication reporting gene signature
Measurement: association by data aggregation

Genes (38):
- ACKR4 (atypical chemokine receptor 4)
- ADGRE5 (adhesion G protein-coupled receptor E5)
- ATP2A3 (ATPase sarcoplasmic/endoplasmic reticulum Ca2+ transporting 3)
- BAZ1B (bromodomain adjacent to zinc finger domain 1B)
- CALCRL (calcitonin receptor like receptor)
- CD44 (CD44 molecule (IN blood group))
- CEACAM1 (CEA cell adhesion molecule 1)
- CHP1 (calcineurin like EF-hand protein 1)
- COL13A1 (collagen type XIII alpha 1 chain)
- CRK (CRK proto-oncogene, adaptor protein)
- CSNK1E (casein kinase 1 epsilon)
- CYBB (cytochrome b-245 beta chain)
- DDR2 (discoidin domain receptor tyrosine kinase 2)
- DDX3X (DEAD-box helicase 3 X-linked)
- DNAJC3 (DnaJ heat shock protein family (Hsp40) member C3)
- EXOC4 (exocyst complex component 4)
- F2R (coagulation factor II thrombin receptor)
- FASN (fatty acid synthase)
- FLI1 (Fli-1 proto-oncogene, ETS transcription factor)
- GNA12 (G protein subunit alpha 12)
- HELLS (helicase, lymphoid specific)
- HK1 (hexokinase 1)
- IL6ST (interleukin 6 cytokine family signal transducer)
- ITGA3 (integrin subunit alpha 3)
- KCNA3 (potassium voltage-gated channel subfamily A member 3)
- LCN2 (lipocalin 2)
- MED1 (mediator complex subunit 1)
- MS4A1 (membrane spanning 4-domains A1)
- MYO10 (myosin X)
- NR3C1 (nuclear receptor subfamily 3 group C member 1)
- SIRPA (signal regulatory protein alpha)
- TBX2 (T-box transcription factor 2)
- TFRC (transferrin receptor)
- TGFB1 (transforming growth factor beta 1)
- TIMP2 (TIMP metallopeptidase inhibitor 2)
- TMEM37 (transmembrane protein 37)
- TNFAIP1 (TNF alpha induced protein 1)
- VCL (vinculin)

Study: PMID:19118092
Link: http://genesigdb.org/genesigdb/signaturedetail.jsp?signatureId=19118092-Table4
